Gene list: interfacial epithelial cell(WBbt:0005754)
Species: Caenorhabditis elegans
Database: WormEnrichr library Anatomic Associations WormBase 2018
Set type: genes associated with an anatomical structure

Genes (271):
sox-2, T10B11.6, B0303.11, dgn-1, cye-1, vab-19, pnc-1, snx-3, inx-9, K02E11.4, bus-1, grl-12, nsy-7, lin-17, tbb-4, mab-9, ref-2, ifa-1, pros-1, inx-19, grl-26, nemp-1, F52E1.2, sma-3, inx-6,
marg-1, ant-1.4, wdr-5.1, nas-31, inx-3, npr-1, pink-1, hil-1, peb-1, mir-228, itx-1, jmjd-3.1, cyp-33E2, egl-20, pps-1, inx-10, ncr-1, lin-3, ztf-16, nurf-1, ttx-1, unc-71, srp-1, mab-23, abf-2,
aakg-5, gsr-1, hlh-29, mig-5, his-9, eat-5, selt-1.1, fntb-1, let-23, nhr-67, pash-1, gon-14, ver-1, egl-27, mir-51, nhr-25, grl-4, daf-14, K05B2.2, nas-11, cyp-13A12, vap-1, pst-1, ooc-5, glt-6,
trxr-1, R05G6.10, atf-7, srp-6, grl-14, magu-1, let-653, F16F9.3, dpy-14, F11C7.2, cat-2, ten-1, gsp-4, pan-1, efn-2, top-1, flp-15, grd-5, trak-1, sin-3, ceh-22, dlg-1, kcc-3, cog-1, lpr-1,
mir-53, let-413, cyld-1, ref-1, toh-1, dmd-3, smim-14, inx-11, klp-3, sem-4, nas-15, F44A2.3, ser-3, nas-4, inx-20, crml-1, C15H9.9, pak-1, bus-18, lnkn-1, vha-5, pha-2, ced-7, glna-1, wrk-1,
ilys-1, egl-4, lev-8, ceh-34, hlh-17, lin-48, nas-19, inx-5, ser-7, inx-8, mocs-1, prdx-2, egl-17, nas-5, smf-2, lin-26, acd-1, shn-1, ptr-10, dpy-23, ZK792.4, tat-3, mom-2, rdy-2, rcan-1,
inx-13, cri-1, xrn-2, crp-1, F09G2.2, tba-9, C33A11.2, exc-4, dpy-31, agr-1, set-2, wrt-6, pha-4, M176.4, aakg-4, djr-1.2, rig-3, unc-129, tkr-1, hlh-30, nhx-3, fmo-4, paqr-3, nhr-85, hst-3.1,
unc-7, mab-31, snf-12, ltd-1, bgnt-1.1, mir-235, wrt-10, nas-14, plr-1, olrn-1, inx-7, srw-29, atf-2, lit-1, sta-2, nhr-57, pax-1, lam-3, ajm-1, lin-29, hmit-1.3, sox-3, abu-14, gly-11, sma-1,
nas-6, D2096.6, mtm-9, adt-2, kin-14, alp-1, dbl-1, spig-11, ces-2, R11D1.3, let-4, cdh-3, lite-1, exc-1, inx-12, lin-44, wrt-5, dab-1, daf-6, rig-1, asps-1, kin-19, spig-9, spsb-1, ilys-3,
hmit-1.2, apl-1, nas-37, sptf-1, ztf-6, egg-6, mlt-10, ets-4, ceh-2, pdfr-1, ifb-1, pal-1, unc-33, grl-27, vav-1, Y105E8A.14, cdh-10, sng-1, unc-9, egl-5, clh-1, fig-1, igcm-1, aak-2, nas-25,
otub-1, nas-1, glb-10, nas-7, mir-52, myo-2, igcm-3, unc-73, argk-1, alr-1, mua-3, F21G4.1, itr-1, pqn-73, unc-6, egl-26, grl-28, fcho-1, exp-1, mpk-1, unc-53
